mitochondrial part
Homo sapiens, Harmonizome dataset COMPARTMENTS Curated Protein Localization Evidence Scores

Any constituent part of a mitochondrion, a semiautonomous, self replicating organelle that occurs in varying numbers, shapes, and sizes in the cytoplasm of virtually all eukaryotic cells. It is notably the site of tissue respiration. (Gene Ontology, GO_0044429)

Set type: cellular component
Association: protein-cellular component associations by integrating evidence from manual literature curation
Measurement: association by literature curation

Genes (753):
NDUFB6, LGALS3, GRPEL1, STOML2, COQ7, SMDT1, RNF5, NDUFV2, IVD, MCU, OXCT1, COX18, COX10, COX15, MRPL28, MRPL20, MRPL27, NDUFB5, NDUFB4, NDUFB3, NDUFB2, NDUFB1, PHB1, RAD51, YME1L1,
ATP5MC3, ATP5MC2, CYP27B1, ATG4D, DNAJA3, ETFA, ETFB, TMEM70, VRK2, JMJD7-PLA2G4B, SIRT5, SIRT4, NAGS, DLAT, ZNF713, NNT, HSD3B1, HSD3B2, DLD, NUDT1, AIFM2, VAMP1, MTERF4, COA3, PRODH,
ATF2, SLC25A20, NDUFA6, NDUFA7, COXFA4, NDUFA5, NDUFA2, NDUFA3, NDUFA1, NDUFA8, NDUFA9, COA1, UCP1, NDUFB7, TST, NDUFAF6, NDUFAF1, NDUFAF3, TIMM50, MAVS, UQCRQ, UQCRH, UQCRB, THEM5, SDHA,
SDHC, SDHB, SDHD, NDUFAF4, NDUFAF5, MAPK8IP1, ATP5MF, STARD13, USP30, SHMT2, PIN4, MSTO1, TFAM, UBIAD1, ERAL1, MMUT, ALDH2, UQCR11, REEP1, TOMM5, GRSF1, CBR4, SORD, HSPE1, GK,
DHRS2, ECHS1, TP53, FBXL4, PITRM1, TOMM20, TXNDC12, DHX30, ATAD3A, NDUFB9, ACADM, ACADL, ACADS, CPT2, CPOX, GATM, PRELID1, LETM1, WARS2, SLC25A22, SLC25A21, SLC25A26, SLC25A27, MICU2, MICU1,
DBT, NDUFB8, UQCC2, MRPL37, MRPL34, MRPL35, MRPL32, BCKDHB, BCKDHA, CS, COX8C, COX8A, ABCB10, COASY, RNF185, CYCS, MRPL36, TIMM21, ATP5PB, TMEM11, AIFM1, VAT1, MUL1, TOMM34, ECI1,
CYP11A1, NDUFC1, NDUFC2, OAT, NDUFAB1, TIMM10, MYOC, DDX3X, HADH, KGD4, ASPNAT, STX17, SUOX, NDUFB11, NDUFB10, HTRA2, ATP5MC1, ADPRS, RNF144B, FKBP8, FLAD1, PI4KB, ETFDH, MTFP1, MIPEP,
MCUB, MRPS33, NDUFV3, NDUFV1, MCUR1, CYC1, CEP89, SLC25A2, SLC25A1, SLC25A6, SLC25A5, SLC25A4, VDAC3, ACSL4, SLC8B1, MRPL9, HADHB, BNIP3, IMMT, TRIAP1, ALDH4A1, CYB5R3, CYP11B2, CYP11B1, MRPL58,
TRAP1, TIMM23, DNM1L, COX4I2, COX4I1, MRPL41, ZFYVE1, PNPT1, MT-ATP8, MARCHF5, NME4, FDXR, MRPL51, MFF, MDH2, SLC25A3, GLUD1, UQCRFS1, HMGCL, GCDH, DMGDH, UQCRC2, UQCRC1, CISD2, COX7A1,
COX7A2, DMPK, REXO2, SLC25A19, SLC25A15, SLC25A11, SLC25A10, COX6B2, BID, NDUFA10, RAB11FIP5, FPGS, NDUFS8, NDUFS7, NDUFS6, SRC, TIMM17B, TIMM17A, BAX, BAD, PMPCA, ATP5MG, UCP2, NDUFS1, NDUFS2,
NDUFS3, NDUFS4, NDUFS5, MRPL3, CCAR2, BLOC1S1, ALDH1B1, CKMT1B, DHFR2, DNA2, OTC, CKMT1A, MRPS9, CKMT2, HSPD1, RHOT2, MRPS18A, CHCHD4, CHCHD6, MRPS18B, MARS2, MRPS18C, FIS1, RHOT1, TYMS,
MRPS17, PDHA1, ALAS2, MRPL43, MRPL42, SLC25A31, PC, MRPL49, MRPL48, FECH, ACADVL, ALAS1, SLC25A32, NSUN4, RSAD2, ABCG2, PDHA2, OGDH, ATP5F1A, BDH1, MRPL39, ALDH18A1, MRPS28, GFER, LRRK2,
COX6A1, COX6A2, TTC19, HSD17B8, ACADSB, CYP27A1, GDAP1, MRPS16, COQ4, COX6C, ALKBH7, CHKB, RMDN3, MRPL18, MRPL13, SOD2, MRPL12, SOD1, MRPL11, MRPS15, MRPS14, ARL2BP, PINK1, RPS6KB1, MAOB,
TEFM, ARL2, MIEF1, MIEF2, PLD6, MAOA, C1QBP, PDHB, PDHX, HK1, HK2, PRIMPOL, OXA1L, BCL2L1, ABCB6, ABCB7, TWNK, HAGH, ME2, ME3, BCKDK, ABAT, MCCC1, SPATA18, BOK,
AGXT, OMA1, ATP5PO, BCL2, NDUFA11, ATP5PD, AK2, PLA2G4B, CLPX, PDK3, ATP5F1D, ATP5F1E, MCL1, PDK2, C19orf12, FUNDC1, CANX, CLPP, ACSS1, TIMM44, PDK4, ATP5ME, ATP5PF, NDUFA12, ETHE1,
MPV17, ACAD11, ATP5F1B, OPA1, MTG2, TFB2M, MRPS21, MRPS22, MRPS24, MRPS26, ACSM1, JMJD7, COX5B, NDUFA13, SPART, MTG1, COX5A, ATP5F1C, PARG, DIABLO, SUPV3L1, TMLHE, ATCAY, DECR1, GOT2,
ALDH7A1, SUCLA2, MTX2, BBC3, HIBCH, TIMM22, NR3C1, ABCB8, PDK1, SUCLG2, BTD, ALDH6A1, MCEE, SUCLG1, MCCC2, GLYAT, CASP8, CPS1, MRPL52, AUH, MRPL55, GLS2, DARS2, MRPL10, POLG2,
CYP24A1, SQOR, BMF, PANK2, AADAT, QARS, IDH2, FDX1, STING1, ADHFE1, ATP5MJ, IMMP2L, PDSS2, MMAB, TSPO, MRPS35, PPA2, FH, SSBP1, DGUOK, ACACB, MLYCD, TAMM41, CASQ1, GLS,
BCL2L11, AASS, GPX1, RARS2, L2HGDH, MMAA, ADAP2, PPOX, FDX2, PCK2, TXNRD2, CYB5A, GSR, CDS2, PCCB, PCCA, YARS2, TIMM13, COX7A2L, IDH3A, CHCHD3, DLST, TXN2, ERBB4, FBXO17,
TOP1MT, ALDH5A1, IARS2, PDSS1, VDAC2, LYRM4, TUFM, VDAC1, TAFAZZIN, PDP2, PYCR1, HSPA9, COX6B1, STAR, CA5B, CA5A, SLC25A12, SLC25A13, PPP2R2B, SLC25A16, COX7C, COX7B, PDPR, PDP1, ACSL1,
BCAT2, D2HGDH, DDX28, POLG, TOMM70, PGS1, HIBADH, TIMM8A, TIMM8B, ARG2, ACSM2B, HSD17B10, MRPS11, AGPAT5, PLA2G4A, TOMM7, ACAT1, IDH3G, MTERF1, MTERF2, MOAP1, MRPS12, GARS1, IDH3B, MRPL40,
ACO2, IFI27, SURF1, ACAD8, POLRMT, FARS2, ISCU, TIMM9, PRDX3, PRDX5, NFS1, NT5M, PTCD1, SAMM50, HMGCS2, TOMM22, MGARP, COQ3, GPD2, COQ2, NLRX1, KARS1, SLC9B2, LARS2, GPT2,
LONP1, LRRC59, KMO, HADHA, GPAT2, GPAM, UCP3, HCCS, PHB2, HARS2, PARL, BCS1L, TIMM10B, GPER1, UQCR10, TOMM40, DHODH, BNIP3L, CPT1A, MRPL23, PDE2A, MFN2, TFB1M, ABCF2, RAF1,
LRPPRC, CRLS1, TK2, AGXT2, AIFM3, ATP5MK, NUDT9, PMAIP1, SLC25A30, SLC25A51, SLC25A33, SLC25A34, ATAD3B, SLC25A36, MTHFD2L, SLC25A39, MYO19, SLC25A52, MRS2, DUSP21, SLC25A53, BAK1, CYB5B, SLC25A38, SLC25A37,
SLC25A35, LETMD1, MTOR, CIDEA, MFN1, ACSL3, ACSL6, ACSL5, SNN, MGST1, MTARC2, MTARC1, TMEM126A, MTCH1, MTCH2, PTPMT1, GK2, AK3, THEM4, GHITM, PRELID3A, HIGD1A, MPC1, MPC2, DMAC2L,
SLC25A29, SLC25A28, SLC25A25, SLC25A42, SPATA19, SLC25A24, SLC25A23, PSEN1, TOMM40L, PSEN2, TRMT10C, PRELID3B, BCL2A1, SFXN4, DNAJC15, ST20, IMMP1L, COX11, MICOS10, ROMO1, NOA1, DNAJC19, CPT1C, BRI3BP, SH3GLB1,
AKAP1, FGR, GIMAP5, APOOL, COQ10A, BCL2L2, GUF1, EXOG, MLXIP, SDHAF3, PGAM5, CISD1, CRAT, MTX1, SLC44A1, BCL2L10, FXN, MPG, PRELID2, SPNS1, LETM2, CHDH, SLC25A43, SLC25A45, COQ10B,
MTX3, SLC25A46, HIGD2A, SLC25A47, GK3, SLC25A14, SLC25A44, SLC25A40, PGR, SLC25A48, SLC25A41, SLC25A18, WASF1, SFXN5, APEX2, ARMCX3, SARM1, SFXN1, SFXN2, COX7B2, NIPSNAP1, AFG3L2, SYNJ2BP, GPX4, OCIAD2,
CNP, ABCD3, TOMM20L, ACSM3, SCO2, MRPL17, SOX10, EFHD1, ABCA12, MRPL57, FAHD1, ATP5F1EP2, DNAJC11, LYN, PAM16, DHRS1, COX16, COX17, TIMM23B, PRDX1, MRPL47, GSTK1, BIK, ASS1, TXNIP,
CIAPIN1, FNDC1, ALDH3A2, TRMT5, GRPEL2, DTYMK, SCO1, PPIF, HERC2, CABS1, CAT, ANXA1, DAP3, ACAA2, MPST, TOMM6, LDHD, NPHS1, HSPA1L, PMPCB, EPHA4, SLC3A1, TDRD7, MRPS31, SNPH,
ABCA8, GJA1, HAAO
